Gene set: TAF6
Species: Homo sapiens
Database: Harmonizome dataset Hub Proteins Protein-Protein Interactions
Description: TAF6 RNA polymerase II, TATA box binding protein (TBP)-associated factor, 80kDa. Initiation of transcription by RNA polymerase II requires the activities of more than 70 polypeptides. The protein that coordinates these activities is transcription factor IID (TFIID), which binds to the core promoter to position the polymerase properly, serves as the scaffold for assembly of the remainder of the transcription complex, and acts as a channel for regulatory signals. TFIID is composed of the TATA-binding protein (TBP) and a group of evolutionarily conserved proteins known as TBP-associated factors or TAFs. TAFs may participate in basal transcription, serve as coactivators, function in promoter recognition or modify general transcription factors (GTFs) to facilitate complex assembly and transcription initiation. This gene encodes one of the smaller subunits of TFIID that binds weakly to TBP but strongly to TAF1, the largest subunit of TFIID. Alternative splicing results in multiple transcript variants. [provided by RefSeq, Jun 2010] (NCBI Entrez Gene Database, 6878)
Link: http://www.ncbi.nlm.nih.gov/gene/6878
Set type: hub protein
Association: protein-hub protein associations from aggregated protein-protein interaction data
Measurement: association by data aggregation

Genes (74):
NFYC, NCOR1, TADA1, SMARCC2, MBD3, LUC7L, TAF10, GSK3B, TAF2, GTF2A1, RPL10, MED7, TAF12, SRF, TAF13, MED1, CHD3, NFYB, USF1, HDAC1, RCN2, TAF6, RPL7A, TAF4, SUPT3H,
ADH4, TEAD2, TAF3, TRRAP, RAN, MOB1A, ABCC8, HDAC2, SGF29, ENG, CETN3, TBPL1, LSM1, NR1D2, SETD7, TAOK2, SMARCA2, TAF1, CIITA, TADA3, SH3KBP1, TAF7, TP53, SUPT20H, GLI2,
MAPK14, TBP, NFYA, TAF11, ICE2, SAP30, MAPK1, ALL1, OPA1, SMARCB1, SIN3A, RBBP4, PPIP5K1, TAF9, YAP1, RELA, RBBP7, IDI1, DNAJB1, KAT2A, TAF5, GTF2E1, TAF8, SMARCC1
